TG(22:5(4Z,7Z,10Z,13Z,16Z)/16:1(9Z)/22:5(4Z,7Z,10Z,13Z,16Z))
Homo sapiens, Harmonizome dataset HMDB Metabolites of Enzymes

Link: http://www.hmdb.ca/metabolites/HMDB54973
Set type: metabolite
Association: protein-metabolite associations by manual literature curation
Measurement: association by literature curation

Genes (34):
SLC27A1, DGAT2, CEL, PNPLA3, PNPLA4, LIPA, CPT2, CD36, APOA1, APOC3, P4HB, MTTP, PNLIP, PLB1, APOE, CES1, LIPG, CPT1B, MOGAT1, PNLIPRP2, MOGAT3, PNLIPRP1, APOB, DGAT1, MOGAT2,
MGLL, APOA5, LIPC, LIPE, APOA4, LIPF, LPL, CPT1A, CETP
